Organism: Rattus norvegicus
Source: miEAA, miRWalk GO mature

microRNAs (2):
rno-miR-29b-3p, rno-miR-124-3p

microRNA set: GO0008305 integrin complex
